Wilms Tumor 5
Homo sapiens, Rat Genome Database disease ontology annotations

Susceptibility to Wilms tumor can be caused by mutation in the POU6F2 gene on chromosome 7p14. (OMIM)

Identifier: DOID:9001781
Synonyms: bilateral radial aplasia with Wilms tumor; POU6F2-RELATED CONDITION; Wilms Tumor and Radial Bilateral Aplasia; WT5; WTSL
Parent terms: is a hereditary Wilms' tumor
Evidence codes: IAGP association of genotype and phenotype

Genes annotated directly (1):
- POU6F2 (POU class 6 homeobox 2): IAGP from ClinVar; IAGP from ClinVar PMID:11284034; IAGP from ClinVar PMID:25741868; 1 more | susceptibility, IAGP from OMIM
